Organism: Homo sapiens
Source: Enrichr library CCLE Proteomics 2020
Set type: proteins with high abundance in a cell line or tissue by mass spectrometry
Resource: https://portals.broadinstitute.org/ccle

Genes (406):
MRPL55, CA8, ZNF511, SMARCE1, RAD17, N4BP2, UNC13B, DLAT, STAT1, RC3H1, IFT74, TRIP4, ITPA, ZZZ3, NELFA, UFD1, SDHAF3, IFT20, WWTR1, RFX1, NBN, ZNF532, ZMYND8, MRPS18B, RABGEF1,
CRMP1, MRPL14, METAP2, UQCRFS1, VSTM2L, NECAP1, TEN1, MCFD2, HLTF, POLD3, ARFGAP3, SMTNL1, CAMKK1, DPH6, ZFAND6, DTX3L, NOVA2, IFIT3, SNX2, SEC23IP, PLGRKT, TAF12, CTIF, DMAC2L, EMSY,
ZMYM4, GFI1B, ESM1, MACO1, PHF21A, MRPS23, PRICKLE2, PSAP, TSC22D1, PCLAF, ARL6, DPCD, PIH1D1, ZC3H13, PHF3, MBLAC1, KLHDC7B, DHODH, MRPL33, YEATS2, ZNF609, UQCRB, LYRM7, MRPL52, MAGEA10,
HIVEP2, CCNT1, SETX, UBAP2, JUN, KITLG, SPICE1, NPTXR, TCF20, ID3, SIVA1, BAG3, USP33, SPART, SYNPO, G3BP1, ARHGAP12, NEDD4, SIN3B, COX16, MYBPH, ANKHD1, PFDN1, NMI, ERC1,
COA4, LARP1, ATXN7L2, SNX6, ATOX1, FAM162A, CCDC91, PFDN2, OTUD4, FOXJ3, TCTN1, TRMT61A, IKBKG, PLEK, NAA10, NFATC1, PABPC1, VBP1, MTG1, ATXN2, CPVL, MT2A, MRPL30, MT1G, PFDN6,
SDHB, SNX3, WBP4, TXLNA, PAIP2, NACA4P, TRMT6, NIT2, ARID2, PHPT1, HMG20B, ARHGAP39, CIAO2B, ZFYVE28, DYNC2I1, WDR77, UBXN2B, ABL2, PRRC2C, CLPX, FBXL19, RNF169, SNX1, SRSF2, CEP192,
DNAJB11, FCHSD1, SDHD, EIF5A, CBX1, PUM1, RPP25L, VGF, SNRPB, PCNA, LATS1, ZRANB2, UBE2L6, PTBP1, COX17, HAUS8, MRE11, DNAH9, TBP, HSPA9, EIF2AK2, COA7, IFI44L, DTX3, TAPBPL,
DIDO1, SORL1, IRAK2, CADM3, SLU7, MIX23, NCK1, PTS, IL13RA2, UQCC3, SCRN1, UBOX5, RPAP3, CDCA7L, PPP1R26, FKBP2, MRPL53, PDRG1, RBPMS, IFI35, INTS12, TARBP2, LRCH3, RNF214, TRIT1,
PPIB, MYCN, POGLUT3, TACC2, LRWD1, ISCU, CGAS, KDM5D, JOSD2, RUVBL1, SHB, WNK1, DYNC1I1, PARP14, SPAG7, REXO2, ZBTB33, NSFL1C, MT1X, SERGEF, DSTN, PLAA, CHCHD3, SPATS2, ACAT1,
FBF1, TOMM70, LRFN4, VCP, CWC15, XRCC1, ZNF280C, SIK3, KPNA5, GATAD2A, CNOT3, APOO, IFIT1, CBX7, XAF1, CAMSAP1, NDUFAF4, NEDD8-MDP1, APC, TATDN1, PHF20L1, SH3PXD2B, MAP2K1, ARPP19, IRF2BPL,
MRPS31, BNIP3, SSBP1, CFAP298, SRSF8, GPATCH1, TFG, REEP2, BBX, WDHD1, SSH1, TMCC3, PURA, PPRC1, DMAC2, FAT4, CRTC1, VPS36, PIN4, POLD1, POLD2, CHCHD1, MRPS18C, BTF3L4, CCDC9,
AGK, COG6, HDHD2, TXNDC17, LRIF1, CFAP418, TRIM71, C1QBP, KPTN, IMPA1, PNKP, TIAM2, CRK, NAA38, DNMBP, SMARCC2, TXNDC15, FBXO4, TNNI3K, ZFAND3, HEMK1, YTHDF3, ACOT2, EIF4G3, CNOT2,
COMMD3-BMI1, SIKE1, NUDT15, EIF3G, TUBGCP6, DENND4A, BLTP3A, SMG6, GASK1B, UBAP1, MAVS, BRCC3, GIGYF1, CBLL1, SLAIN2, RBM27, PCMTD1, WASHC3, RBM17, ZFAND1, FAM50A, CMC1, ORC2, SPANXB1, AAGAB,
SLC35G2, ABL1, KATNA1, TMCC2, MDC1, PRKD2, POLI, CALB2, PSIP1, AMN1, ESD, RPS19, RIGI, ADAM12, WASHC2A, DCTN4, CCDC71, ARCN1, TCEAL4, BOD1L1, LHPP, NICOL1, ASNSD1, NOVA1, ZFYVE9,
NEIL2, BCR, PSMF1, CLINT1, AIP, PHF11, TSC2, KIF16B, MAST4, PFN2, MRPL54, SYP, BRIP1, GRHPR, STX1A, AFAP1L2, PI4K2B, DNAJC24, SAMD4B, SCAF1, TDRD3, MICAL3, B4GALNT2, SLTM, INO80B,
IFT43, ATP5PB, ATF1, R3HCC1L, MTCL3, TUBA8, MAP1S, NDRG3, PAFAH1B2, RBM33, PRRC2A, ANP32A, RFX7, KLC1, TMEM242, HDDC2, BIN3, PRMT2, KDM3B, SNX12, LETMD1, GPBP1L1, NPAT, PID1, MRPS28,
PRRC2B, MRPL42, PCDHB14, BTAF1, PPP1R10, PFDN5

Set: UMUC3 URINARY TRACT TenPx41
